Compound: BUTAPROST
Species: Homo sapiens
Database: DGIdb

Targets (5):
- PTGFR (prostaglandin F receptor): TTD
- PTGER4 (prostaglandin E receptor 4): TTD
- PTGER2 (prostaglandin E receptor 2): TTD
- PTGER3 (prostaglandin E receptor 3): TTD
- PTGER1 (prostaglandin E receptor 1): TTD
